Curated Gene Ontology annotations of one organism
Evidence codes: ISS sequence or structural similarity

membrane (cellular component, GO:0016020)
- rho (Rhodopsin): located in, ISS

photoreceptor disc membrane (cellular component, GO:0097381)
- rho: located in, ISS

plasma membrane (cellular component, GO:0005886)
- rho: located in, ISS

G protein-coupled opsin signaling pathway (biological process, GO:0016056)
- rho: involved in, ISS

absorption of visible light (biological process, GO:0016038)
- rho: involved in, ISS

transducin-mediated opsin signaling pathway (biological process, GO:0141190)
- rho: involved in, ISS

11-cis retinal binding (molecular function, GO:0005502)
- rho: enables, ISS

G protein-coupled photoreceptor activity (molecular function, GO:0008020)
- rho: enables, ISS

Organism: Neoniphon aurolineatus
